Streptococcus uberis 0140J: curated Gene Ontology annotations
Source: UniProt-GOA
Evidence codes: IEP expression pattern; ISS sequence or structural similarity

glycerol kinase activity (molecular function, GO:0004370)
- glpK (Glycerol kinase): enables, ISS

glycerol metabolic process (biological process, GO:0006071)
- glpK: involved in, ISS

negative regulation of DNA-templated transcription (biological process, GO:0045892)
- SUB0899 (HTH cro/C1-type domain-containing protein): involved in, IEP PMID:17513475
